hydrolase activity, acting on carbon-nitrogen (but not peptide) bonds, in cyclic amides
Homo sapiens, Harmonizome dataset GO Molecular Function Annotations

Catalysis of the hydrolysis of any non-peptide carbon-nitrogen bond in a cyclic amide. (Gene Ontology, GO_0016812)

Link: http://amigo.geneontology.org/amigo/term/GO:0016812
Set type: molecular function
Association: gene-molecular function associations from curated gene annotations
Measurement: association by literature curation

Genes (10):
- OPLAH (5-oxoprolinase, ATP-hydrolysing)
- DPYSL4 (dihydropyrimidinase like 4)
- CD101 (CD101 molecule)
- CRMP1 (collapsin response mediator protein 1)
- DPYS (dihydropyrimidinase)
- AMDHD1 (amidohydrolase domain containing 1)
- CAD (carbamoyl-phosphate synthetase 2, aspartate transcarbamylase, and dihydroorotase)
- DPYSL2 (dihydropyrimidinase like 2)
- DPYSL5 (dihydropyrimidinase like 5)
- DPYSL3 (dihydropyrimidinase like 3)
